Relations of Homo sapiens TMOD2 in curated interaction databases, through Pathway Commons

TMOD2 interacts with ABCC1 (BioGRID) [PMID 22939629]; ABRA (BioGRID) [PMID 33961781]; ACTB (BioGRID) [PMID 34079125, 35271311]; ACTC1 (BioGRID) [PMID 30890647]; ACTG1 (BioGRID) [PMID 35271311]; ANLN (BioGRID) [PMID 31586073]; APP (BioGRID) [PMID 21832049]; ARHGEF11 (IntAct/BioGRID) [PMID 32203420]; ARHGEF17 (IntAct/BioGRID) [PMID 32203420]; ATP6V1B2 (BioGRID) [PMID 26344197]; ATP6V1E1 (BioGRID) [PMID 26344197]; AVIL (IntAct/BioGRID) [PMID 28514442, 33961781]; CAPZB (BioGRID) [PMID 35271311]; CEP63 (IntAct) [PMID 35709258]; CFTR (IntAct/BioGRID) [PMID 26618866]; CIT (BioGRID) [PMID 31586073]; CLEC4D (BioGRID) [PMID 34709727]; CLEC4E (BioGRID) [PMID 34709727]; CTBP1 (IntAct) [PMID 31041561]; CTSB (BioGRID) [PMID 34709727]; CXCL6 (BioGRID) [PMID 33961781]; DAPK1 (IntAct/BioGRID) [PMID 32707033]; DBN1 (IntAct/BioGRID) [PMID 28514442, 33961781]; DHX9 (BioGRID) [PMID 26344197]; DYRK1A (BioGRID) [PMID 30773093].
TMOD2 interacts with ECT2 (BioGRID) [PMID 31586073]; FBXO7 (BioGRID) [PMID 27503909]; FHIP1B (IntAct/BioGRID) [PMID 34882091]; FOS (IntAct/BioGRID) [PMID 35140242]; GAGE5 (BioGRID) [PMID 33961781]; GSN (IntAct/BioGRID) [PMID 26186194, 28514442, 33961781]; HNF1A (BIND) [PMID 14988562]; HNF4A (BIND) [PMID 14988562]; KIF14 (BioGRID) [PMID 31586073]; KIF20A (BioGRID) [PMID 31586073]; LSP1 (IntAct/BioGRID) [PMID 28514442, 33961781]; LUZP4 (BioGRID) [PMID 25662211]; MALL (BioGRID) [PMID 33961781]; MAPT (IntAct) [PMID 35063084]; MAX (BIND) [PMID 12808131]; MYC (BIND/BioGRID) [PMID 12808131, 35013218]; MYDGF (IntAct/BioGRID) [PMID 30021884]; MYO1C (BioGRID) [PMID 33961781]; MYO1D (BioGRID) [PMID 33961781]; MYO6 (IntAct/BioGRID) [PMID 28514442, 33961781]; ONECUT1 (BIND) [PMID 14988562]; PABPC3 (BioGRID) [PMID 26344197]; PAM16 (BioGRID) [PMID 26344197]; PAN2 (BioGRID) [PMID 23398456]; PARK7 (IntAct/BioGRID) [PMID 29128334].
TMOD2 interacts with PLEKHG1 (IntAct/BioGRID) [PMID 32203420]; PLEKHG3 (IntAct/BioGRID) [PMID 32203420]; PLEKHG6 (IntAct/BioGRID) [PMID 28514442]; PLK4 (BioGRID) [PMID 27872092]; PPIA (BioGRID) [PMID 25678563]; PRC1 (BioGRID) [PMID 31586073]; PRKN (BioGRID) [PMID 35256949]; PRNP (IntAct/BioGRID) [PMID 29791485]; PTP4A3 (BioGRID) [PMID 33961781]; RBM18 (IntAct/BioGRID) [PMID 26186194, 28514442, 33961781]; RBM39 (BioGRID) [PMID 28302793]; RPL23 (BioGRID) [PMID 33961781]; RRM2B (IntAct/BioGRID) [PMID 26186194, 28514442, 33961781]; RUVBL2 (BioGRID) [PMID 26344197]; SAFB (BioGRID) [PMID 22939629]; SCIN (IntAct/BioGRID) [PMID 26186194, 28514442, 33961781]; SF3B2 (BioGRID) [PMID 22939629]; SF3B3 (BioGRID) [PMID 22939629]; SHMT2 (BioGRID) [PMID 22658674, 26344197]; SLC25A41 (IntAct/BioGRID) [PMID 26186194, 28514442]; SLITRK2 (BioGRID) [PMID 33961781]; SNCA (BioGRID) [PMID 36634849]; SSH1 (IntAct/BioGRID) [PMID 28514442, 33961781]; SULT1C3 (BioGRID) [PMID 26344197]; TEAD1 (BioGRID) [PMID 33961781].
TMOD2 interacts with TFRC (BioGRID) [PMID 34709727]; TPM1 (HPRD) [PMID 8886980]; TPM3 (HPRD) [PMID 8886980]; USP53 (BioGRID) [PMID 35654790]; VARS1 (BioGRID) [PMID 26344197]; VAV1 (IntAct/BioGRID) [PMID 32203420].